Organism: Homo sapiens
Source: Harmonizome dataset Pathway Commons Protein-Protein Interactions
Set type: interacting protein
Association: protein-protein associations from low-throughput or high-throughput protein-protein interaction data
Measurement: association by data aggregation

Genes (7):
CUL3 MAP1LC3B GABARAPL2 TK1 UBC SMN2 MYC

Gene list: KLHL5
kelch-like family member 5.  (NCBI Entrez Gene Database, 51088)
Link: http://www.ncbi.nlm.nih.gov/gene/51088
